Organism: Bos taurus
Source: Gene Ontology annotations
Aspect: biological process
Evidence codes: IEA electronic annotation

Genes annotated directly (1):
- FGF3 (fibroblast growth factor 3): involved in, IEA

GO term: negative regulation of cardiac muscle tissue development
Any process that stops, prevents, or reduces the frequency, rate or extent of cardiac muscle tissue development.
Identifier: GO:0055026
Synonyms: down regulation of cardiac muscle development; down-regulation of cardiac muscle development; downregulation of cardiac muscle development; negative regulation of heart muscle development
Parent terms: is a negative regulation of striated muscle tissue development; is a regulation of cardiac muscle tissue development
Regulates: negatively regulates cardiac muscle tissue development
